WNT7B (Homo sapiens): relations recorded in MSigDB transcription factor motif sets

WNT7B has its expression controlled by EBF2; JUN; KAT2B; NKX2-1; REPIN1; RUNX1; RUNX2; TCF3.